Organism: Homo sapiens
Source: ChIP-Atlas target genes
Method: ChIP-seq peaks within 1 kb of the transcription start site, averaged over public experiments; at most 1,000 genes are listed

Genes ranked by mean peak score (8):
MTRNR2L2, OPLAH, MTRNR2L8, NPAS4, DHX40, STRIP1, PLIN2, CTSB

Factor: PPARD (peroxisome proliferator activated receptor delta)
